death domain binding
Homo sapiens, Harmonizome dataset GO Molecular Function Annotations 2015

Interacting selectively and non-covalently with a death domain of a protein. The death domain (DD) is a homotypic protein interaction module composed of a bundle of six alpha-helices. DD bind each other forming oligomers. Some DD-containing proteins are involved in the regulation of apoptosis and inflammation through their activation of caspases and NF-kappaB. (Gene Ontology, GO_0070513)

Link: http://amigo.geneontology.org/amigo/term/GO:0070513
Set type: molecular function

Genes (8):
BAX, BCL2, BCL2L1, CRADD, DAP, MCL1, RIPK1, TRADD
